CircZNF609
Homo sapiens, LncTarD

Positively regulated targets (2):
- BAX (BCL2 associated X, apoptosis regulator): Colorectal cancer, cell proliferation(-);apoptosis process(+); PMID 31401644
- TP53 (tumor protein p53): Colorectal cancer, cell proliferation(-);apoptosis process(+); PMID 31401644

Negatively regulated targets (1):
- BCL2 (BCL2 apoptosis regulator): Colorectal cancer, cell proliferation(-);apoptosis process(+); PMID 31401644
